# calcium channel complex

Organism: Macaca mulatta
Source: Gene Ontology annotations
Aspect: cellular component
Evidence codes: IBA biological aspect of ancestor; IEA electronic annotation

An ion channel complex through which calcium ions pass.

Genes annotated directly (4):
- RYR1 (ryanodine receptor 1): part of, IBA
- RYR2 (ryanodine receptor 2): part of, IBA; IEA
- RYR3 (ryanodine receptor 3): part of, IBA
- SESTD1 (SEC14 and spectrin domain containing 1): colocalizes with, IEA

Genes annotated directly: part of, IEA (15):
- AKAP6 (A-kinase anchoring protein 6)
- CALM3 (calmodulin 3)
- FKBP1B (FKBP prolyl isomerase 1B)
- HUS1 (HUS1 checkpoint clamp component)
- MCU (mitochondrial calcium uniporter)
- MICU1 (mitochondrial calcium uptake 1)
- MICU2 (mitochondrial calcium uptake 2)
- PDE4D (phosphodiesterase 4D)
- PKD1 (polycystin 1, transient receptor potential channel interacting)
- PKD2L1 (polycystin 2 like 1, transient receptor potential cation channel)
- PTPA (protein phosphatase 2 phosphatase activator)
- TRPC4 (transient receptor potential cation channel subfamily C member 4)
- TRPC5 (transient receptor potential cation channel subfamily C member 5)
- TRPV5 (transient receptor potential cation channel subfamily V member 5)
- TRPV6 (transient receptor potential cation channel subfamily V member 6)

Further genes annotated to more specific terms (37):
- CACNA1S (calcium voltage-gated channel subunit alpha1 S)
- CACNA1C (calcium voltage-gated channel subunit alpha1 C)
- CACNG7 (calcium voltage-gated channel auxiliary subunit gamma 7)
- CACNA1E (calcium voltage-gated channel subunit alpha1 E)
- MICU3 (mitochondrial calcium uptake family member 3)
- CACNA1D (calcium voltage-gated channel subunit alpha1 D)
- CACNB3 (calcium voltage-gated channel auxiliary subunit beta 3)
- EFCAB9 (EF-hand calcium binding domain 9)
- CACNA1G (calcium voltage-gated channel subunit alpha1 G)
- CACNB1 (calcium voltage-gated channel auxiliary subunit beta 1)
- CACNA2D3 (calcium voltage-gated channel auxiliary subunit alpha2delta 3)
- CACNA2D4 (calcium voltage-gated channel auxiliary subunit alpha2delta 4)
- CATSPERG (cation channel sperm associated auxiliary subunit gamma)
- CACNG2 (calcium voltage-gated channel auxiliary subunit gamma 2)
- CATSPER1 (cation channel sperm associated 1)
- CACNG4 (calcium voltage-gated channel auxiliary subunit gamma 4)
- CATSPERE (catsper channel auxiliary subunit epsilon)
- CATSPER4 (cation channel sperm associated 4)
- CACNG6 (calcium voltage-gated channel auxiliary subunit gamma 6)
- CACNA1B (calcium voltage-gated channel subunit alpha1 B)
- STAC3 (SH3 and cysteine rich domain 3)
- CACNA1A (calcium voltage-gated channel subunit alpha1 A)
- CACNA2D1 (calcium voltage-gated channel auxiliary subunit alpha2delta 1)
- CACHD1 (cache domain containing 1)
- CATSPERZ (catsper channel auxiliary subunit zeta)
- CACNG1 (calcium voltage-gated channel auxiliary subunit gamma 1)
- CACNB4 (calcium voltage-gated channel auxiliary subunit beta 4)
- CACNA1I (calcium voltage-gated channel subunit alpha1 I)
- CACNA2D2 (calcium voltage-gated channel auxiliary subunit alpha2delta 2)
- SMDT1 (single-pass membrane protein with aspartate rich tail 1)
- CATSPERB (cation channel sperm associated auxiliary subunit beta)
- CATSPER3 (cation channel sperm associated 3)
- CACNA1F (calcium voltage-gated channel subunit alpha1 F)
- CATSPER2 (cation channel sperm associated 2)
- MCUB (mitochondrial calcium uniporter dominant negative subunit beta)
- CACNA1H (calcium voltage-gated channel subunit alpha1 H)
- CACNB2 (calcium voltage-gated channel auxiliary subunit beta 2)

Identifier: GO:0034704
Parent terms: is a cation channel complex
Child terms with annotated genes: voltage-gated calcium channel complex (36); uniplex complex (6)
